Organism: Xenopus tropicalis
Source: Alliance of Genome Resources disease annotations
Evidence codes: IEA electronic annotation

Associated genes (1):
- XB5868338 (provisional ortholog of Sad1 and UNC84 domain containing 3): implicated via orthology, IEA based on SUN5 (Hsa)

Disease: spermatogenic failure 16
A male infertility due to acephalic spermatozoa that is characterized by autosomal recessive inheritance of acephalic spermatozoa that has material basis in mutation in the SUN5 gene on chromosome 20q11.
Identifier: DOID:0070184
Synonyms: SPGF16
Parent terms: is a autosomal recessive disease; is a male infertility due to acephalic spermatozoa
